Organism: Homo sapiens
Source: DisGeNET, all sources
Class: Mental or Behavioral Dysfunction

Score 0.1 to 0.3 (13):
CYP11B1 PRKN PODXL POR RTN2 SNCA UCHL1 DNAJC6 PARK7 HTRA2 VPS13C PINK1 LRRK2

Score below 0.1, mostly text-mined (9):
BDNF, DRD4, MC4R, NOS3, PRL, BRD2, PDE5A, CPP, MIR137

Disease: Female sexual dysfunction
UMLS: C1112442
